Transcription factor: NEUROD1 (neuronal differentiation 1)
Species: Homo sapiens
Database: ChEA3, Enrichr query co-occurrence library
Content: the 300 genes that most often appear with the factor in gene lists submitted for enrichment analysis

Co-occurring genes (297):
CACNA1A, PAX6, INSM1, CHGA, STMN2, SNAP25, ELAVL4, ST18, SCG2, NR4A2, BHLHE22, SOX11, CHGB, SGCG, NEFM, NCOA3, FOS, PROX1, GAP43, LHX2, ONECUT2, ISL1, LPAR1, ZIC1, PCDH8,
ESRRG, BCL11A, CADPS, SYT4, BDNF, ETV1, EGR1, CRMP1, RUNX1T1, CADPS2, PCSK1, INA, GABRB3, NEFL, ELAVL2, GRIA2, NEUROD2, MAP1B, RTN1, NRXN1, CPLX2, SST, NPTX1, NFIB, PTP4A3,
NNAT, SYT13, LHFPL3, SYT1, EPHA4, CAMK2B, NR2F2, NOL4, DCX, OLFM1, NRN1, MEIS2, KIT, ID2, DACH1, CHD6, PKMYT1, PXDN, MRTFA, GAD2, HOOK1, SH3GL2, MYT1L, NR2F1, NFIA,
ASCL1, KCNJ3, NEUROD6, CALB1, CACNA2D1, RPRM, JUN, SOX2, HOOK2, BHLHE40, PCSK2, TAC1, EBF1, FZD9, OTX2, KIF5C, GAD1, RBFOX1, FOXG1, ZEB2, BCL11B, RGS4, SCN3A, TCF7L2, POU3F2,
LGALSL, ADCYAP1, CELF3, SPHKAP, SEZ6L, NELL2, SLC17A6, NRP1, ST8SIA3, VIM, IGSF21, CPE, GNG4, KCNJ6, KLF4, PRDM8, CCND2, ABCC8, NCAM1, NHLH2, CADM1, PRNP, PCDHA@, KCNMA1, SATB2,
CDH2, IGFBP5, RELN, SOX9, NPPC, GPM6A, NEFH, NRCAM, SLC6A1, SCG5, SCN3B, SYP, TTR, CA4, MYCN, KCNB1, PCLO, DPP6, NPTX2, TAGLN3, CELF4, DDC, CBLN1, ID4, TBR1,
PTPRN, MYB, LGALS12, MAPT, SCGN, PLXNA2, CXCL10, MEIS1, CCK, LMO3, MEF2C, NFASC, DPYSL2, ADCY1, ZBTB18, ELAVL3, FXYD6, LHX1, SERPINI1, ATP2B4, MAFB, TGFB2, CDHR1, SEZ6, BTG2,
SLC6A2, GNAO1, CALB2, PPM1E, ENPP2, METAP2, AURKB, LEF1, APLP1, TOX3, NTRK2, PTPRN2, POLR2D, PDPK1, NBEA, PITX2, CCN1, DUSP6, CA2, UCHL1, CXCR4, EFNA5, SOX4, GNG2, PTGS2,
CHEK2, THBS1, TUBB3, CACNA1B, CNTN1, SATB1, SLIT3, CNTN2, LRCH4, NPY, EOMES, SLC12A5, NEUROG2, CNTNAP2, ROBO2, NREP, GRIA3, GADD45G, UNC5A, UNC80, EPHA5, CPAMD8, SFRP1, RAB3C, RIMS2,
POU4F1, DAB1, RIMBP2, CXCL12, ENC1, PENK, VGF, SALL1, EPHA3, EYA1, GRIK5, SGK1, GRIA1, VSNL1, GPR158, ATP1A3, CDH19, LHX9, B3GALT2, CDK5R2, PROM1, DLEC1, NSG2, ZIC2, ROBO1,
EN2, S100G, KCNC1, DUSP12, NMNAT2, EGR2, CRYM, EGR3, MYC, CBLN2, NCALD, ITGA4, ATF3, EBF3, FGF14, FEZF2, TFAP2B, FMN2, FRZB, NEGR1, SLC24A2, DDX11, TSPAN7, SPOCK1, DPYSL3,
DNER, CACNA1E, SLC1A2, STXBP1, RASGRP1, HEY1, SLC6A15, GRIN2A, SLC17A7, SRRM4, CITED2, AMPH, ALDH1A1, SFRP2, RORB, PLPPR3, RASD1, RALYL, FUT9, CDH8, KCNMB3, CXXC1
